Organism: Homo sapiens
Source: Harmonizome dataset DisGeNET Gene-Disease Associations
Set type: disease
Association: gene-disease associations curated from genetic association studies
Measurement: genetic association by data aggregation from genome-wide association and other genetic association studies

Genes (57):
PLD1, MRPS30, CNTNAP2, HEPHL1, ASAP2, PAPOLA, IFNG, ATRX, REG3A, PTPN22, HADHA, FLNA, PTPN11, CRP, ACP3, TUSC2, SRSF2, PRKAR1A, HMOX1, TNFRSF1A, ATP6V1E1, DLL4, SDHD, TAB2, CLIC2,
NCAPG2, NDUFB11, COX7B, MTPAP, NDE1, PTGS2, DNMT3A, MT-CO2, PDAP1, HADHB, DVL3, CHST3, LRPAP1, HCCS, ASAP1, MYH11, FBN1, IL1B, NONO, ALPK3, NRXN1, HP, MUC16, GGTLC1, DAXX,
PREP, PAEP, SLC25A24, IL6, RAD21, LOC102724197, LPA

Gene set: Tricuspid Valve Insufficiency
A tricuspid valve disease that is characterized by failure of the heart's tricuspid valve to close properly during systole. As a result, with each heart beat, blood is pumped out from the right side of the heart in the opposite direction to normal. (Human Disease Ontology, DOID_4080)
Link: https://www.disgenet.org/browser/0/1/0/C0040961
